# abnormal foregut morphology

Organism: Mus musculus
Source: Mouse Genome Informatics, Mammalian Phenotype annotations of single-gene genotypes

any structural anomaly of the anterior portion of the primitive digestive tube of the embryo that lies cephalic to the junction of the yolk stalk, consists of endodermal tissue, and gives rise to the pharynx, lower respiratory system, esophagus, stomach, duodenum proximal to the biliary tract, liver, pancreas, biliary tract, and gall bladder

Genes whose perturbation gives this phenotype (26):
- Apc (APC, WNT signaling pathway regulator): Apc<tm3Mmt>/Apc<tm3Mmt> PMID:12645927
- Bmp4 (bone morphogenetic protein 4): Bmp4<tm2Blh>/Bmp4<tm2Blh> PMID:11485993
- Crb2 (crumbs family member 2): Crb2<tm1Vlcg>/Crb2<tm1Vlcg> PMID:22072575
- Epb41l5 (erythrocyte membrane protein band 4.1 like 5): Epb41l5<tm1Sia>/Epb41l5<tm1Sia> PMID:18794329
- Foxa2 (forkhead box A2): Foxa2<tm1Jrt>/Foxa2<tm1Jrt> PMID:8069909
- Gata4 (GATA binding protein 4): Gata4<tm1Jml>/Gata4<tm1Jml> PMID:9136932
- Gli2 (GLI-Kruppel family member GLI2): Gli2<tm1Alj>/Gli2<tm1Alj> PMID:9731531
- Ldb1 (LIM domain binding 1): Ldb1<tm1Lmgd>/Ldb1<tm1Lmgd> PMID:12490556
- lec (laryngotracheo esophageal cleft): lec/lec PMID:7336364
- Mixl1 (Mix paired-like homeobox): Mixl1<tm1Robb>/Mixl1<tm1Robb> PMID:12117810; Mixl1<tm1.1Robb>/Mixl1<tm1.1Robb> PMID:12117810
- Nckap1 (NCK-associated protein 1): Nckap1<khlo>/Nckap1<khlo> PMID:16831833
- Nkx2-1 (NK2 homeobox 1): Nkx2-1<tm1Shk>/Nkx2-1<tm1Shk> PMID:17522155
- Nodal (nodal growth differentiation factor): Nodal<TgR(MPSVNeo)413.dRob>/Nodal<tm4Rob> PMID:12842913
- Nog (noggin): Nog<tm1Amc>/Nog<tm1Amc> PMID:17260385
- Ovol2 (ovo like zinc finger 2): Ovol2<tm1Xdai>/Ovol2<tm1Xdai> PMID:16423343
- Pdx1 (pancreatic and duodenal homeobox 1): Pdx1<tm1Cvw>/Pdx1<tm1Cvw> PMID:8631275; Pdx1<tm2Cvw>/Pdx1<tm2Cvw> PMID:8631275
- Prkar1a (protein kinase, cAMP dependent regulatory, type I, alpha): Prkar1a<tm1Gsm>/Prkar1a<tm1Gsm> PMID:12004056
- Ptk2 (PTK2 protein tyrosine kinase 2): Ptk2<tm1Imeg>/Ptk2<tm1Imeg> PMID:7478517
- Pxn (paxillin): Pxn<tm1Smth>/Pxn<tm1Smth> PMID:11784865
- Shh (sonic hedgehog signaling molecule): Shh<tm1Chg>/Shh<tm1Chg> PMID:8837770
- Slit2 (slit guidance ligand 2): Slit2<tm1Matl>/Slit2<tm1Matl> PMID:23328398
- Smad5 (SMAD family member 5): Smad5<tm1.1Huy>/Smad5<tm1.1Huy> PMID:14502571
- Sox17 (SRY (sex determining region Y)-box 17): Sox17<tm1Ysk>/Sox17<tm1Ysk> PMID:11973269
- Tcf7l1 (transcription factor 7 like 1 (T cell specific, HMG box)): Tcf7l1<tm2Efu>/Tcf7l1<tm2Efu> PMID:14668413
- Twsg1 (twisted gastrulation BMP signaling modulator 1): Twsg1<tm1.1Mboc>/Twsg1<tm1.1Mboc> PMID:15013800
- Vcl (vinculin): Vcl<tm1Eda>/Vcl<tm1Eda> PMID:9486805

Further genes annotated to more specific terms (5):
- Hgs (HGF-regulated tyrosine kinase substrate)
- Otx2 (orthodenticle homeobox 2)
- Pcsk6 (proprotein convertase subtilisin/kexin type 6)
- Pgap1 (post-GPI attachment to proteins 1)
- Smad2 (SMAD family member 2)

Identifier: MP:0000474
Parent terms: is a abnormal digestive system development
Child terms with annotated genes: absent foregut (5); truncated foregut (3)
